Proteinuria
Homo sapiens, Human Phenotype Ontology gene annotations

Increased levels of protein in the urine.

Identifier: HP:0000093
Synonyms: High urine protein levels; Protein in urine
Parent terms: is a Abnormal urine protein level
Child terms with annotated genes: Low-molecular-weight proteinuria (7); Nephrotic range proteinuria (6); Mild proteinuria (7); Moderate proteinuria (1); Heavy proteinuria (1)

Genes with this phenotype in their diseases (250):
- ACP5: Spondyloenchondrodysplasia (ORPHA:1855, occasional)
- ACSL4: Alport syndrome-intellectual disability-midface hypoplasia-elliptocytosis syndrome (ORPHA:86818, very frequent)
- ACTN4: Hereditary steroid-resistant nephrotic syndrome (ORPHA:656, obligate); focal segmental glomerulosclerosis 1 (OMIM:603278, 1/1)
- ADA2: Sneddon syndrome (ORPHA:820, occasional)
- ADAMTS13: congenital thrombotic thrombocytopenic purpura (OMIM:274150)
- AMMECR1: Alport syndrome-intellectual disability-midface hypoplasia-elliptocytosis syndrome (ORPHA:86818, very frequent)
- AMN: Imerslund-Gräsbeck syndrome (ORPHA:35858, frequent); Imerslund-Grasbeck syndrome type 2 (OMIM:618882, 7/8)
- ANKFY1 (ankyrin repeat and FYVE domain containing 1): Hereditary steroid-resistant nephrotic syndrome (ORPHA:656, obligate)
- ANLN (anillin, actin binding protein): focal segmental glomerulosclerosis 8 (OMIM:616032, 5/5); Hereditary steroid-resistant nephrotic syndrome (ORPHA:656, obligate)
- APOA1: (OMIM:620657, 1/1)
- APOE: lipoprotein glomerulopathy (OMIM:611771)
- APOL1: Hereditary steroid-resistant nephrotic syndrome (ORPHA:656, obligate)
- APRT: Adenine phosphoribosyltransferase deficiency (ORPHA:976, frequent)
- APTX (aprataxin): coenzyme Q10 deficiency, primary, 1 (OMIM:607426, 1/1)
- ARHGAP24: Hereditary steroid-resistant nephrotic syndrome (ORPHA:656, obligate)
- ARHGDIA: nephrotic syndrome, type 8 (OMIM:615244, 2/2); Hereditary steroid-resistant nephrotic syndrome (ORPHA:656, obligate)
- ATP7B: Wilson disease (OMIM:277900)
- AVIL: Hereditary steroid-resistant nephrotic syndrome (ORPHA:656, obligate)
- BANK1: Systemic lupus erythematosus (ORPHA:536, very frequent)
- BAZ1B: Williams syndrome (ORPHA:904, frequent)
- BLK: Systemic lupus erythematosus (ORPHA:536, very frequent)
- BNC2: Posterior urethral valve (ORPHA:93110, occasional)
- BUD23: Williams syndrome (ORPHA:904, frequent)
- C1GALT1C1: hemolytic uremic syndrome, atypical, 8, with rhizomelic short stature (OMIM:301110, 1/2)
- C3: atypical hemolytic-uremic syndrome with C3 anomaly (OMIM:612925)
- C4A: Systemic lupus erythematosus (ORPHA:536, very frequent)
- C4B: Systemic lupus erythematosus (ORPHA:536, very frequent)
- CD2AP: focal segmental glomerulosclerosis 3, susceptibility to (OMIM:607832); Hereditary steroid-resistant nephrotic syndrome (ORPHA:656, obligate)
- CD46: atypical hemolytic-uremic syndrome with MCP/CD46 anomaly (OMIM:612922); HELLP syndrome (ORPHA:244242, frequent)
- CFB: atypical hemolytic-uremic syndrome with B factor anomaly (OMIM:612924)
- CFH: HELLP syndrome (ORPHA:244242, frequent)
- CFI: atypical hemolytic-uremic syndrome with I factor anomaly (OMIM:612923); HELLP syndrome (ORPHA:244242, frequent)
- CLCNKB: Gitelman syndrome (ORPHA:358, occasional)
- CLDN16: renal hypomagnesemia 3 (OMIM:248250, 1/1)
- CLIP2: Williams syndrome (ORPHA:904, frequent)
- COA8: Non-progressive predominantly posterior cavitating leukoencephalopathy with peripheral neuropathy (ORPHA:436271, frequent)
- COL4A3: Autosomal recessive Alport syndrome (ORPHA:88919, very frequent); Autosomal dominant Alport syndrome (ORPHA:88918, frequent); Alport syndrome 3b, autosomal recessive (OMIM:620536, 3/3); 3 more
- COL4A4: Autosomal recessive Alport syndrome (ORPHA:88919, very frequent); Autosomal dominant Alport syndrome (ORPHA:88918, frequent); X-linked Alport syndrome (OMIM:301050); 1 more
- COL4A5: X-linked Alport syndrome (ORPHA:88917, very frequent); X-linked Alport syndrome-diffuse leiomyomatosis (ORPHA:1018, frequent); X-linked Alport syndrome (OMIM:301050)
- COL4A6: X-linked Alport syndrome-diffuse leiomyomatosis (ORPHA:1018, frequent)
- COL6A1: Bethlem myopathy 1A (OMIM:158810, 1/1)
- COQ2: coenzyme Q10 deficiency, primary, 1 (OMIM:607426, 1/1)
- COQ6: familial steroid-resistant nephrotic syndrome with sensorineural deafness (OMIM:614650)
- COQ8B (coenzyme Q8B): Hereditary steroid-resistant nephrotic syndrome (ORPHA:656, obligate); nephrotic syndrome, type 9 (OMIM:615573)
- CORIN: Preeclampsia (ORPHA:275555, very frequent)
- COX10: mitochondrial complex IV deficiency, nuclear type 1 (OMIM:220110)
- COX15: mitochondrial complex IV deficiency, nuclear type 1 (OMIM:220110)
- COX6B1: mitochondrial complex IV deficiency, nuclear type 1 (OMIM:220110)
- CR2: Systemic lupus erythematosus (ORPHA:536, very frequent)
- CRB2: Hereditary steroid-resistant nephrotic syndrome (ORPHA:656, obligate)
- CTLA4: Granulomatosis with polyangiitis (ORPHA:900, frequent); Systemic lupus erythematosus (ORPHA:536, very frequent)
- CTNS: nephropathic cystinosis (OMIM:219800, 2/2); juvenile nephropathic cystinosis (OMIM:219900, 2/2); Juvenile nephropathic cystinosis (ORPHA:411634, frequent)
- CUBN: Imerslund-Grasbeck syndrome type 1 (OMIM:261100, 1/1); Imerslund-Gräsbeck syndrome (ORPHA:35858, frequent); proteinuria, chronic benign (OMIM:618884, 39/39)
- DAAM2 (dishevelled associated activator of morphogenesis 2): Hereditary steroid-resistant nephrotic syndrome (ORPHA:656, obligate)
- DGKE: immunoglobulin-mediated membranoproliferative glomerulonephritis (OMIM:615008, 9/9); Immunoglobulin-mediated membranoproliferative glomerulonephritis (ORPHA:329903, frequent)
- DLST: Hereditary pheochromocytoma-paraganglioma (ORPHA:29072, frequent)
- DNAJC30: Williams syndrome (ORPHA:904, frequent)
- DNASE1: Systemic lupus erythematosus (ORPHA:536, very frequent)
- DNASE1L3: Hypocomplementemic urticarial vasculitis (ORPHA:36412, frequent)
- DNASE2: autoinflammatory-pancytopenia syndrome due to DNASE2 deficiency (OMIM:619858, 3/3)
- DNMT3A: Sporadic pheochromocytoma/secreting paraganglioma (ORPHA:276621, frequent)
- DPH1: developmental delay with short stature, dysmorphic facial features, and sparse hair 1 (OMIM:616901, 1/8)
- EIF4H: Williams syndrome (ORPHA:904, frequent)
- ELN: Williams syndrome (ORPHA:904, frequent)
- EMP2: Hereditary steroid-resistant nephrotic syndrome (ORPHA:656, obligate)
- EPAS1: Sporadic pheochromocytoma/secreting paraganglioma (ORPHA:276621, frequent)
- ERCC4: Cockayne syndrome type 1 (ORPHA:90321, frequent); XFE progeroid syndrome (OMIM:610965, 1/1)
- ERCC6 (ERCC excision repair 6, chromatin remodeling factor): Cockayne syndrome type 1 (ORPHA:90321, frequent); Cockayne syndrome type 2 (OMIM:133540)
- ERCC8 (ERCC excision repair 8, CSA ubiquitin ligase complex subunit): Cockayne syndrome type 1 (ORPHA:90321, frequent); Cockayne syndrome type 1 (OMIM:216400)
- ETS1: Systemic lupus erythematosus (ORPHA:536, very frequent)
- EXT2: seizures-scoliosis-macrocephaly syndrome (OMIM:616682, 2/4)
- FAN1: karyomegalic interstitial nephritis (OMIM:614817, 5/9)
- FASTKD2: mitochondrial complex IV deficiency, nuclear type 1 (OMIM:220110)
- FCGR2B: Systemic lupus erythematosus (ORPHA:536, very frequent)
- FCGR3B: Systemic lupus erythematosus (ORPHA:536, very frequent)
- FGA: familial visceral amyloidosis (OMIM:105200)
- FH: Hereditary pheochromocytoma-paraganglioma (ORPHA:29072, frequent)
- FKBP6: Williams syndrome (ORPHA:904, frequent)
- FLT1: Preeclampsia (ORPHA:275555, very frequent)
- FN1: Fibronectin glomerulopathy (ORPHA:84090, very frequent); glomerulopathy with fibronectin deposits 2 (OMIM:601894, 8/8)
- FOXC2: Lymphedema-distichiasis syndrome (ORPHA:33001, occasional)
- G6PC1: glycogen storage disease due to glucose-6-phosphatase deficiency type IA (OMIM:232200)
- GAPVD1: Hereditary steroid-resistant nephrotic syndrome (ORPHA:656, obligate)
- GATA3: hypoparathyroidism-deafness-renal disease syndrome (OMIM:146255)
- GBA1: Gaucher disease type 3 (ORPHA:77261, occasional)
- GLA: Fabry disease (OMIM:301500, 246/754); Fabry disease (ORPHA:324, frequent)
- GON7: Galloway-Mowat syndrome (ORPHA:2065, very frequent)
- GSN: AGel amyloidosis (ORPHA:85448, occasional)
- GTF2I: Williams syndrome (ORPHA:904, frequent)
- GTF2IRD1: Williams syndrome (ORPHA:904, frequent)
- GTF2IRD2: Williams syndrome (ORPHA:904, frequent)
- HELLPAR: HELLP syndrome (ORPHA:244242, frequent)
- HLA-DPA1: Granulomatosis with polyangiitis (ORPHA:900, frequent)
- HLA-DPB1: Granulomatosis with polyangiitis (ORPHA:900, frequent)
- HLA-DRB1: Systemic lupus erythematosus (ORPHA:536, very frequent)
- HMOX1: heme oxygenase 1 deficiency (OMIM:614034, 2/2); Heme oxygenase-1 deficiency (ORPHA:562509, frequent)
- HNF1B: renal cysts and diabetes syndrome (OMIM:137920, frequent)
- HNF4A: Fanconi renotubular syndrome 4 with maturity-onset diabetes of the young (OMIM:616026, 1/1); Congenital hyperinsulinism due to HNF4A deficiency (ORPHA:263455, frequent)
- IFT140: polycystic kidney disease 9 (OMIM:621164, 1/66); Cranioectodermal dysplasia 5 (OMIM:621180, 4/5)
- IFT172: Bardet-Biedl syndrome 20 (OMIM:619471, 1/1)
- IGHG1: Systemic lupus erythematosus (ORPHA:536, very frequent)
- IL10: Systemic lupus erythematosus (ORPHA:536, very frequent)
- INF2: Hereditary steroid-resistant nephrotic syndrome (ORPHA:656, obligate); focal segmental glomerulosclerosis 5 (OMIM:613237); Charcot-Marie-Tooth disease dominant intermediate E (OMIM:614455, 12/12)
- IRAK1: Pediatric systemic lupus erythematosus (ORPHA:93552, frequent); Systemic lupus erythematosus (ORPHA:536, very frequent)
- IRF5: Systemic lupus erythematosus (ORPHA:536, very frequent)
- ITGA3: epidermolysis bullosa, junctional 7, with interstitial lung disease and nephrotic syndrome (OMIM:614748)
- ITGA8: renal hypodysplasia/aplasia 1 (OMIM:191830)
- ITGAM: Systemic lupus erythematosus (ORPHA:536, very frequent)
- JAZF1: Systemic lupus erythematosus (ORPHA:536, very frequent)
- KANK2: nephrotic syndrome 16 (OMIM:617783, 3/3); Hereditary steroid-resistant nephrotic syndrome (ORPHA:656, obligate)
- KCNE5: Alport syndrome-intellectual disability-midface hypoplasia-elliptocytosis syndrome (ORPHA:86818, very frequent)
- KIAA0319L: Systemic lupus erythematosus (ORPHA:536, very frequent)
- KIF1B: pheochromocytoma (OMIM:171300); Hereditary pheochromocytoma-paraganglioma (ORPHA:29072, frequent)
- KIRREL1: nephrotic syndrome, type 23 (OMIM:619201, 2/2)
- LAGE3: Galloway-Mowat syndrome 2, X-linked (OMIM:301006, 3/3); Galloway-Mowat syndrome (ORPHA:2065, very frequent)
- LAMA5: Hereditary steroid-resistant nephrotic syndrome (ORPHA:656, obligate)
- LAMB2: LAMB2-related infantile-onset nephrotic syndrome (OMIM:614199, 4/4); Pierson syndrome (OMIM:609049, 4/4)
- LCAT: Norum disease (OMIM:245900, 1/1)
- LIMK1: Williams syndrome (ORPHA:904, frequent)
- LMNB2: Acquired partial lipodystrophy (ORPHA:79087, occasional); lipodystrophy, partial, acquired, susceptibility to (OMIM:608709)
- LMX1B: Nail-patella-like renal disease (ORPHA:2613, very frequent); Nail-patella syndrome (ORPHA:2614, occasional); nail-patella syndrome (OMIM:161200); 1 more
- LPIN2: Majeed syndrome (ORPHA:77297, occasional)
- LRP2: Donnai-Barrow syndrome (ORPHA:2143, very frequent); Donnai-Barrow syndrome (OMIM:222448, 17/17)
- LYZ: hereditary systemic amyloidosis 5 (OMIM:620658, 1/2)
- MAF: Aymé-Gripp syndrome (ORPHA:1272, occasional)
- MAFB: Multicentric carpo-tarsal osteolysis with or without nephropathy (ORPHA:2774, very frequent); multicentric carpo-tarsal osteolysis with or without nephropathy (OMIM:166300, 18/20)
- MAGI2: Hereditary steroid-resistant nephrotic syndrome (ORPHA:656, obligate); nephrotic syndrome 15 (OMIM:617609, 3/3)
- MAX: pheochromocytoma (OMIM:171300); Hereditary pheochromocytoma-paraganglioma (ORPHA:29072, frequent)
- MDH2: Hereditary pheochromocytoma-paraganglioma (ORPHA:29072, frequent)
- MECP2: Systemic lupus erythematosus (ORPHA:536, very frequent)
- MEFV: Familial Mediterranean fever (ORPHA:342, frequent); familial Mediterranean fever, autosomal dominant (OMIM:134610, 5/5)
- METTL27: Williams syndrome (ORPHA:904, frequent)
- MMACHC (metabolism of cobalamin associated C): methylmalonic aciduria and homocystinuria type cblC (OMIM:277400)
- MT-CO1: MELAS (ORPHA:550, occasional)
- MT-CO2: MELAS (ORPHA:550, occasional)
- MT-CO3: MELAS (ORPHA:550, occasional)
- MT-ND1: MELAS (ORPHA:550, occasional)
- MT-ND4: MELAS (ORPHA:550, occasional)
- MT-ND5: MELAS (ORPHA:550, occasional)
- MT-ND6: MELAS (ORPHA:550, occasional)
- MT-TF: MELAS (ORPHA:550, occasional)
- MT-TH: MELAS (ORPHA:550, occasional)
- MT-TL1: MELAS (ORPHA:550, occasional)
- MT-TN: mitochondrial complex IV deficiency, nuclear type 1 (OMIM:220110)
- MT-TQ: MELAS (ORPHA:550, occasional)
- MT-TS1: mitochondrial complex IV deficiency, nuclear type 1 (OMIM:220110); MELAS (ORPHA:550, occasional)
- MT-TS2: MELAS (ORPHA:550, occasional)
- MT-TW: MELAS (ORPHA:550, occasional)
- MTX2: mandibuloacral dysplasia progeroid syndrome (OMIM:619127, 3/7)
- MYH9: MYH9-related syndromic thrombocytopenia (ORPHA:182050, frequent)
- MYO1E: Hereditary steroid-resistant nephrotic syndrome (ORPHA:656, obligate); focal segmental glomerulosclerosis 6 (OMIM:614131, 4/4)
- NCF1: Williams syndrome (ORPHA:904, frequent)
- NDUFAF6 (NADH:ubiquinone oxidoreductase complex assembly factor 6): Fanconi renotubular syndrome 5 (OMIM:618913)
- NEU1 (neuraminidase 1): sialidosis type 2 (OMIM:256550)
- NF1: Hereditary pheochromocytoma-paraganglioma (ORPHA:29072, frequent)
- NIPBL: Cornelia de Lange syndrome 1 (OMIM:122470, occasional)
- NOTCH2: Alagille syndrome due to a NOTCH2 point mutation (OMIM:610205)
- NPHS1: congenital nephrotic syndrome, Finnish type (OMIM:256300, 3/3); Congenital nephrotic syndrome, Finnish type (ORPHA:839, very frequent); Hereditary steroid-resistant nephrotic syndrome (ORPHA:656, obligate)
- NPHS2: nephrotic syndrome, type 2 (OMIM:600995, 9/9); Hereditary steroid-resistant nephrotic syndrome (ORPHA:656, obligate)
- NUP107 (nucleoporin 107): Galloway-Mowat syndrome 7 (OMIM:618348, 3/5); nephrotic syndrome, type 11 (OMIM:616730); Hereditary steroid-resistant nephrotic syndrome (ORPHA:656, obligate); 1 more
- NUP133: Galloway-Mowat syndrome 8 (OMIM:618349, 4/4); Hereditary steroid-resistant nephrotic syndrome (ORPHA:656, obligate); nephrotic syndrome, type 18 (OMIM:618177); 1 more
- NUP160: Hereditary steroid-resistant nephrotic syndrome (ORPHA:656, obligate); nephrotic syndrome, type 19 (OMIM:618178, 2/2)
- NUP205: Hereditary steroid-resistant nephrotic syndrome (ORPHA:656, obligate)
- NUP37: Hereditary steroid-resistant nephrotic syndrome (ORPHA:656, obligate)
- NUP85: Hereditary steroid-resistant nephrotic syndrome (ORPHA:656, obligate); nephrotic syndrome, type 17 (OMIM:618176)
- NUP93: Hereditary steroid-resistant nephrotic syndrome (ORPHA:656, obligate)
- OCRL: Oculocerebrorenal syndrome of Lowe (ORPHA:534, very frequent)
- OFD1: orofaciodigital syndrome I (OMIM:311200); Orofaciodigital syndrome type 1 (ORPHA:2750, occasional)
- OSGEP (O-sialoglycoprotein endopeptidase): Galloway-Mowat syndrome 3 (OMIM:617729); Galloway-Mowat syndrome (ORPHA:2065, very frequent)
- PAX2: focal segmental glomerulosclerosis 7 (OMIM:616002); Renal hypoplasia, bilateral (ORPHA:97362, frequent); Hereditary steroid-resistant nephrotic syndrome (ORPHA:656, obligate); 1 more
- PBX1: Renal hypoplasia, bilateral (ORPHA:97362, frequent)
- PDCD1: Systemic lupus erythematosus (ORPHA:536, very frequent)
- PDSS2: coenzyme Q10 deficiency, primary, 3 (OMIM:614652, 1/1)
- PIGA: Paroxysmal nocturnal hemoglobinuria (ORPHA:447, occasional)
- PLCE1: nephrotic syndrome, type 3 (OMIM:610725); Hereditary steroid-resistant nephrotic syndrome (ORPHA:656, obligate)
- PLD4 (phospholipase D family member 4): Systemic Lupus Erythematosus 18 (OMIM:621369, 5/5)
- PMM2: PMM2-congenital disorder of glycosylation (OMIM:212065); PMM2-CDG (ORPHA:79318, occasional)
- PRDX1: methylmalonic aciduria and homocystinuria type cblC (OMIM:277400)
- PRODH: Hyperprolinemia type 1 (ORPHA:419, frequent)
- PRTN3: Granulomatosis with polyangiitis (ORPHA:900, frequent)
- PSTPIP1: PAPA syndrome (ORPHA:69126, occasional)
- PTPN22: Granulomatosis with polyangiitis (ORPHA:900, frequent); Systemic lupus erythematosus (ORPHA:536, very frequent)
- PTPRO: nephrotic syndrome, type 6 (OMIM:614196, 5/5); Hereditary steroid-resistant nephrotic syndrome (ORPHA:656, obligate)
- PUS3: Severe growth deficiency-strabismus-extensive dermal melanocytosis-intellectual disability syndrome (ORPHA:488627, frequent)
- PXK: Systemic lupus erythematosus (ORPHA:536, very frequent)
- PYGL: Glycogen storage disease due to liver glycogen phosphorylase deficiency (ORPHA:369, very rare)
- REN: familial juvenile hyperuricemic nephropathy type 2 (OMIM:613092)
- RET (ret proto-oncogene): pheochromocytoma (OMIM:171300); Sporadic pheochromocytoma/secreting paraganglioma (ORPHA:276621, frequent); Hereditary pheochromocytoma-paraganglioma (ORPHA:29072, frequent)
- RFC2: Williams syndrome (ORPHA:904, frequent)
- RNU7-1: Aicardi-Goutieres syndrome 9 (OMIM:619487, 2/16)
- SAA1 (serum amyloid A1): AA amyloidosis (ORPHA:85445, very frequent)
- SARS2: hyperuricemia-pulmonary hypertension-renal failure-alkalosis syndrome (OMIM:613845, 1/3)
- SAT1 (spermidine/spermine N1-acetyltransferase 1): Pediatric systemic lupus erythematosus (ORPHA:93552, frequent)
- SCARB2: action myoclonus-renal failure syndrome (OMIM:254900, 2/2)
- SCO1: mitochondrial complex IV deficiency, nuclear type 1 (OMIM:220110)
- SCO2: mitochondrial complex IV deficiency, nuclear type 1 (OMIM:220110)
- SDHA (succinate dehydrogenase complex flavoprotein subunit A): Hereditary pheochromocytoma-paraganglioma (ORPHA:29072, frequent)
- SDHAF2: Hereditary pheochromocytoma-paraganglioma (ORPHA:29072, frequent)
- SDHB: Sporadic pheochromocytoma/secreting paraganglioma (ORPHA:276621, frequent); Hereditary pheochromocytoma-paraganglioma (ORPHA:29072, frequent)
- SDHC: Hereditary pheochromocytoma-paraganglioma (ORPHA:29072, frequent)
- SDHD: Sporadic pheochromocytoma/secreting paraganglioma (ORPHA:276621, frequent); Hereditary pheochromocytoma-paraganglioma (ORPHA:29072, frequent)
- SGPL1: nephrotic syndrome 14 (OMIM:617575)
- SH2B1: Distal 16p11.2 microdeletion syndrome (ORPHA:261222, frequent)
- SLC12A3: Gitelman syndrome (ORPHA:358, occasional)
- SLC22A12: hypouricemia, renal 1 (OMIM:220150, 1/2)
- SLC25A11: Hereditary pheochromocytoma-paraganglioma (ORPHA:29072, frequent)
- SLC2A2: glycogen storage disease due to GLUT2 deficiency (OMIM:227810, 1/3)
- SLC34A1: Fanconi renotubular syndrome 2 (OMIM:613388, 2/2)
- SLC35A1: SLC35A1-congenital disorder of glycosylation (OMIM:603585)
- SLC37A4: glycogen storage disease Ib (OMIM:232220); glycogen storage disease Ib (OMIM:232240); Glycogen storage disease due to glucose-6-phosphatase deficiency type Ib (ORPHA:79259, occasional)
- SLC7A7 (solute carrier family 7 member 7): Lysinuric protein intolerance (ORPHA:470, frequent)
- SMARCAL1: Schimke immuno-osseous dysplasia (ORPHA:1830, very frequent); Schimke immuno-osseous dysplasia (OMIM:242900)
- SNAP29: CEDNIK syndrome (ORPHA:66631, occasional)
- SPP1: Pediatric systemic lupus erythematosus (ORPHA:93552, frequent); Systemic lupus erythematosus (ORPHA:536, very frequent)
- SPRY2: IgA nephropathy, susceptibility to, 3 (OMIM:616818, 1/8)
- STAT2: pseudo-TORCH syndrome 3 (OMIM:618886, 2/2)
- STAT4: Pediatric systemic lupus erythematosus (ORPHA:93552, frequent); Systemic lupus erythematosus (ORPHA:536, very frequent)
- STOX1: Preeclampsia (ORPHA:275555, very frequent)
- STX1A: Williams syndrome (ORPHA:904, frequent)
- SURF1: mitochondrial complex IV deficiency, nuclear type 1 (OMIM:220110)
- TACO1: mitochondrial complex IV deficiency, nuclear type 1 (OMIM:220110)
- TBC1D8B: Hereditary steroid-resistant nephrotic syndrome (ORPHA:656, obligate); nephrotic syndrome, type 20 (OMIM:301028, 6/6)
- TBL2 (transducin beta like 2): Williams syndrome (ORPHA:904, frequent)
- THBD: atypical hemolytic-uremic syndrome with thrombomodulin anomaly (OMIM:612926)
- TLR7: Systemic lupus erythematosus (ORPHA:536, very frequent)
- TMEM127: pheochromocytoma (OMIM:171300); Hereditary pheochromocytoma-paraganglioma (ORPHA:29072, frequent)
- TMEM270: Williams syndrome (ORPHA:904, frequent)
- TNFAIP3: Systemic lupus erythematosus (ORPHA:536, very frequent)
- TNFSF4: Systemic lupus erythematosus (ORPHA:536, very frequent)
- TNIP1: Systemic lupus erythematosus (ORPHA:536, very frequent)
- TP53RK: Galloway-Mowat syndrome 4 (OMIM:617730, 4/4); Galloway-Mowat syndrome (ORPHA:2065, very frequent)
- TPRKB: Galloway-Mowat syndrome 5 (OMIM:617731, 2/2); Galloway-Mowat syndrome (ORPHA:2065, very frequent)
- TREX1 (three prime repair exonuclease 1): retinal vasculopathy with cerebral leukoencephalopathy and systemic manifestations (OMIM:192315); Retinal vasculopathy with cerebral leukoencephalopathy and systemic manifestations (ORPHA:247691, frequent); Systemic lupus erythematosus (ORPHA:536, very frequent)
- TRIM8: focal segmental glomerulosclerosis and neurodevelopmental syndrome (OMIM:619428, 2/5)
- TRPC6: Hereditary steroid-resistant nephrotic syndrome (ORPHA:656, obligate); focal segmental glomerulosclerosis 2 (OMIM:603965)
- UBE2L3 (ubiquitin conjugating enzyme E2 L3): Systemic lupus erythematosus (ORPHA:536, very frequent)
- UMOD: familial juvenile hyperuricemic nephropathy type 1 (OMIM:162000, 33/57)
- UNC45A: osteootohepatoenteric syndrome (OMIM:619377, 1/4)
- VHL: pheochromocytoma (OMIM:171300); Sporadic pheochromocytoma/secreting paraganglioma (ORPHA:276621, frequent); Hereditary pheochromocytoma-paraganglioma (ORPHA:29072, frequent)
- VIPAS39: arthrogryposis, renal dysfunction, and cholestasis 2 (OMIM:613404, 1/1)
- VPS33A: mucopolysaccharidosis-plus syndrome (OMIM:617303, 20/20); Mucopolysaccharidosis-like syndrome with congenital heart defects and hematopoietic disorders (ORPHA:505248, very frequent)
- VPS33B (VPS33B late endosome and lysosome associated): Progressive Familial Intrahepatic Cholestasis 12 (OMIM:620010, 3/3)
- VPS37D: Williams syndrome (ORPHA:904, frequent)
- WDR19: asphyxiating thoracic dystrophy 5 (OMIM:614376, 1/1); nephronophthisis 13 (OMIM:614377, 2/2)
- WDR4: Galloway-Mowat syndrome 6 (OMIM:618347, 3/4); Galloway-Mowat syndrome (ORPHA:2065, very frequent)
- WDR73: Galloway-Mowat syndrome 1 (OMIM:251300, 6/12); Galloway-Mowat syndrome (ORPHA:2065, very frequent)
- WSB2: Luo-Agrawal neurodevelopmental syndrome (OMIM:621552, 1/1)
- WT1: Frasier syndrome (OMIM:136680, 3/3); Frasier syndrome (ORPHA:347, very frequent); Denys-Drash syndrome (ORPHA:220, very frequent); 1 more
- YRDC (yrdC N6-threonylcarbamoyltransferase domain containing): Galloway-Mowat syndrome 10 (OMIM:619609, 3/3); Galloway-Mowat syndrome (ORPHA:2065, very frequent)
- ZAP70: autoimmune disease, multisystem, infantile-onset, 2 (OMIM:617006, 2/2)

Genes in whose patients this phenotype was looked for and not seen (4):
- APOA4 (apolipoprotein A4): autosomal dominant tubulointerstitial kidney disease 6 (OMIM:621106, 0/8)
- COL4A3 : Benign Familial Hematuria 2 (OMIM:620320, 0/9)
- NPHP3 (nephrocystin 3): nephronophthisis 3 (OMIM:604387, 0/16)
- SEC61A1 (SEC61 translocon subunit alpha 1): hyperuricemic nephropathy, familial juvenile type 4 (OMIM:617056, 0/3)

Further genes annotated to more specific terms (11):
DDOST, CD81, CLCN5, DKC1, OAS2, VPS50, KARS1, EHHADH, GATM, SLC2A9, NOS1AP
